Organism: Mus musculus
Source: Rat Genome Database disease ontology annotations
Evidence codes: IAGP association of genotype and phenotype; IDA direct assay; IEP expression pattern; IMP mutant phenotype; ISO sequence orthology

Genes annotated directly (182):
- Bbs2 (Bardet-Biedl syndrome 2): ISO from ClinVar PMID:11285252
- Arl6: ISO from CTD; ISO from ClinVar PMID:17160889
- Col2a1: ISO from ClinVar PMID:25741868
- Cacna1f: ISO from ClinVar PMID:25741868
- Phf3: ISO from ClinVar PMID:18976725
- Crx: ISO from CTD; ISO from ClinVar PMID:10766140; ISO from ClinVar PMID:16123401; 1 more
- Cdh3: ISO from ClinVar PMID:26306921
- Crb2 (crumbs family member 2): IAGP from MouseDO; IMP PMID:24493795
- Rdh12: ISO from ClinVar PMID:15258582; ISO from CTD PMID:16968212; ISO PMID:23701314
- Epg5: IAGP from MouseDO; ISO from ClinVar
- Cfap418: IAGP from MouseDO; ISO from CTD; ISO from ClinVar PMID:22177090
- Rgs9 (regulator of G-protein signaling 9): ISO from ClinVar PMID:25741868
- Reep6: ISO from ClinVar PMID:25741868
- Edn1: ISO PMID:20005906
- Nrl: ISO from CTD PMID:10192380; ISO PMID:11879142; ISO from ClinVar PMID:15591106
- Spata7 (spermatogenesis associated 7): ISO from ClinVar PMID:17576681; ISO from CTD PMID:19268277; ISO from ClinVar PMID:19268277; 1 more
- Rgr: ISO from CTD PMID:10581022; ISO from ClinVar PMID:10581022; ISO PMID:10581022
- Wdr19: ISO PMID:23683095; ISO from ClinVar PMID:25741868
- Rho: IAGP PMID:16332273; IMP PMID:16643895; IMP PMID:22252712; 10 more | treatment, IMP PMID:17083931; IMP PMID:21126223; ISO PMID:21268285
- Zfyve26: ISO from ClinVar PMID:15258582
- Acan: treatment, IMP PMID:25646031
- Rp1: ISO from ClinVar PMID:10484783; ISO PMID:23701314
- Arl3: ISO from ClinVar PMID:25741868
- Trpm1: ISO from ClinVar PMID:28492532
- Cngb3: ISO from ClinVar PMID:10888875; ISO from ClinVar PMID:15657609
- Hk1: ISO PMID:25190649
- Abcd4: ISO from ClinVar PMID:25741868
- Cngb1: IAGP from MouseDO; ISO from CTD PMID:11379879; ISO from ClinVar PMID:11379879; 3 more
- P3h2: ISO from ClinVar PMID:24172257
- Gnat1: ISO from ClinVar PMID:25741868
- Prpf8: ISO from ClinVar PMID:11468273; ISO PMID:11468273; ISO PMID:23701314
- Rlbp1: ISO from ClinVar PMID:10102298; ISO PMID:11176989; ISO PMID:23701314
- Casp7: IMP PMID:23470535
- Opa1: ISO from ClinVar PMID:25741868
- Tulp1: ISO from ClinVar PMID:10440267; ISO from ClinVar PMID:10549638; ISO PMID:23701314; 1 more
- Bbs9: ISO from ClinVar PMID:30718709
- Phyh: ISO from ClinVar PMID:14974078
- Cep78: ISO from ClinVar PMID:25741868
- Ripk1: IMP PMID:22908283
- Rims1 (regulating synaptic membrane exocytosis 1): ISO from ClinVar PMID:25741868
- Crb1: ISO from CTD PMID:10508521; ISO from ClinVar PMID:10508521; ISO PMID:20956273 | susceptibility, ISO PMID:10508521
- Rbp3: ISO from ClinVar PMID:19074801; ISO from ClinVar PMID:23105016; ISO from CTD PMID:23486466; 1 more
- Alms1: ISO from ClinVar PMID:17594715
- Fam161a: ISO from ClinVar PMID:10507729; ISO from ClinVar PMID:20705278
- Vmn2r17: ISO from ClinVar PMID:16199547; ISO from CTD PMID:18836446
- Kl: IEP PMID:23796581; ISO PMID:23796581
- Clrn1: ISO from CTD; ISO from ClinVar PMID:11524702; ISO PMID:23701314
- Rpgr: ISO from CTD PMID:10094550; ISO from ClinVar PMID:10482958; ISO PMID:10937588; 3 more
- Flvcr1: ISO from ClinVar PMID:17576681
- Rp1l1: ISO from ClinVar PMID:25324289
- Rab28: ISO from ClinVar PMID:30718709
- Adgra3: ISO from ClinVar PMID:23105016
- Gm25064: ISO from ClinVar PMID:25741868
- Cfap20: ISO from ClinVar PMID:25741868
- Agbl5: ISO from ClinVar PMID:25741868
- Unc119 (unc-119 lipid binding chaperone): ISO from CTD PMID:11006213
- Msto1: ISO from ClinVar PMID:25741868
- Ush2a: ISO from ClinVar PMID:10090909; ISO from ClinVar PMID:10729113; ISO from CTD PMID:10775529; 5 more | susceptibility, ISO PMID:10775529; ISO PMID:20309401; ISO PMID:20507924
- Sema4a: ISO from ClinVar PMID:16199541; ISO from ClinVar PMID:25741868
- Chm: ISO from ClinVar PMID:25741868
- Aipl1: ISO from ClinVar PMID:10615133; ISO from ClinVar PMID:10873396; ISO from CTD PMID:16272259 | treatment, IMP PMID:19710705
- Guca1b: ISO from CTD PMID:15452722; ISO from ClinVar PMID:15452722; ISO from ClinVar PMID:15505030; 2 more
- Prkcg: IMP PMID:9545390
- mt-Ts2 (tRNA serine 2, mitochondrial): ISO from ClinVar PMID:25741868
- Klb (klotho beta): IEP PMID:23796581
- Bbs7: ISO from ClinVar PMID:25741868
- Cyp4v3: ISO from ClinVar PMID:24480711
- Pitpnm3: ISO from ClinVar PMID:28492532
- Nphp4: ISO from ClinVar PMID:25741868
- Prph2: IMP PMID:11978760; IMP PMID:9040483; ISO from ClinVar PMID:10193525; 9 more
- Mertk: ISO from CTD PMID:11062461; ISO from ClinVar PMID:11062461
- Cfap410: ISO from ClinVar PMID:23105016
- Hgf: ISO PMID:20053975
- Ppt1: ISO from ClinVar PMID:11520175
- Ush1c (USH1 protein network component harmonin): ISO from ClinVar PMID:10973247; ISO PMID:20212494
- Pcdh15: ISO PMID:20212494
- Atf6: ISO from CTD PMID:26029869
- Dync2h1: ISO from ClinVar PMID:23456818
- Emc1: ISO from ClinVar PMID:23105016
- Abca4: ISO from ClinVar PMID:10090887; ISO from CTD PMID:16968212; ISO PMID:23701314; 2 more | susceptibility, ISO PMID:9466990
- Cntf: disease progression, ISO PMID:24558606
- Rp2: ISO from ClinVar PMID:10053026; ISO from ClinVar PMID:10942419
- Adgrv1: ISO from ClinVar PMID:16199547
- Cygb: ISO from ClinVar PMID:16199547; ISO from ClinVar PMID:16938425
- Mfsd8: ISO from ClinVar PMID:25333361
- Grin2b: ISO PMID:11925013
- Ift172: ISO from ClinVar PMID:25741868
- Cerkl: ISO from ClinVar PMID:14681825 | susceptibility, ISO PMID:14681825
- Aifm1 (apoptosis-inducing factor, mitochondrion-associated 1): treatment, ISO PMID:23951212
- Lca5: ISO from ClinVar PMID:25741868
- Ift88 (intraflagellar transport 88): ISO from ClinVar PMID:25741868
- Lrat: ISO from CTD; ISO PMID:11381255; ISO from ClinVar PMID:22559933; 1 more
- Prpf31: ISO from ClinVar PMID:16199547; ISO from ClinVar PMID:16799052; ISO PMID:23701314
- Ankrd11: ISO from ClinVar PMID:25741868
- Ngf: ISO PMID:20595895
- Adipor1: ISO from ClinVar PMID:25741868
- Cdh23: ISO PMID:20212494; ISO from ClinVar PMID:25741868
- Nyx (nyctalopin): ISO from ClinVar PMID:25741868
- Mak: ISO from ClinVar PMID:21148103
- Impg1: ISO from ClinVar PMID:16199547
- Itprid2: ISO from ClinVar PMID:28041643
- Pde6g: IAGP from MouseDO; ISO from CTD; ISO PMID:23701314; 1 more
- Serpinf1: treatment, ISO PMID:18837062
- Zfp513: ISO from ClinVar PMID:20227676; ISO from ClinVar PMID:28492532
- Cln3: ISO from ClinVar PMID:10332042; ISO from ClinVar PMID:17576681
- Rom1: ISO from CTD; ISO from ClinVar PMID:16799052; ISO from ClinVar PMID:24938718
- Klhl7: ISO from ClinVar PMID:19520207
- Prpf6: ISO from ClinVar PMID:28492532
- Bbs12: ISO from ClinVar PMID:30718709
- Ttll5: ISO from ClinVar PMID:24791901
- Mt2 (metallothionein 2): IEP PMID:20357188; ISO PMID:20357188
- Arl2bp: ISO from ClinVar PMID:23849777
- Myo7a: ISO from ClinVar PMID:10094549; ISO PMID:20212494
- Kif11 (kinesin family member 11): ISO from ClinVar PMID:25741868
- Topors: ISO from ClinVar PMID:18509552
- Hgsnat: ISO from ClinVar PMID:25741868
- Gphn: ISO from ClinVar PMID:15258582
- Slc24a1 (solute carrier family 24 (sodium/potassium/calcium exchanger), member 1): ISO from ClinVar PMID:12037007; ISO from ClinVar PMID:25741868
- Gm26427 (predicted gene, 26427): ISO from ClinVar PMID:25741868
- Vps13b: ISO from ClinVar PMID:15141358
- Pcare: ISO from ClinVar PMID:20398884; ISO from ClinVar PMID:20398886
- Ahi1: ISO from ClinVar PMID:15322546
- Impg2: ISO from ClinVar PMID:17576681; ISO from ClinVar PMID:20673862
- Dhdds: ISO from ClinVar PMID:21295282
- Cdhr1: ISO from ClinVar PMID:17576681; ISO from ClinVar PMID:23044944
- Ift140: ISO from ClinVar PMID:22503633
- Coq8b: ISO from ClinVar PMID:25741868
- Sod2: IDA PMID:19293779
- Itga4: ISO from ClinVar PMID:25741868
- Sag: ISO from ClinVar PMID:15234147; ISO PMID:23701314; ISO from CTD PMID:9565049
- Zdhhc24: ISO from ClinVar PMID:12118255
- Prom1 (prominin 1): ISO from ClinVar PMID:10205271; ISO from ClinVar PMID:16199547
- Cnnm4: ISO from ClinVar PMID:25741868
- Idh3b: ISO from ClinVar PMID:16199547; ISO from CTD PMID:18806796; ISO from ClinVar PMID:28492532
- Fth1: ISO from ClinVar PMID:14615048
- Cat: ISO PMID:19293779
- Ttc8: ISO from ClinVar PMID:14520415
- Zfp408: ISO from ClinVar PMID:28095122
- Bbs1: ISO from ClinVar PMID:12118255; ISO from ClinVar PMID:25741868
- Cacna2d4: ISO from ClinVar PMID:25741868
- Bbs5: ISO from ClinVar PMID:15137946
- Sod1: severity, IMP PMID:21736939; ISO PMID:19293779
- Bbs10: ISO from ClinVar PMID:16582908
- Pex1: ISO from ClinVar PMID:10384394
- Ush1g: ISO PMID:20212494
- Dhx38: ISO from ClinVar; ISO from CTD PMID:30208423
- Ca4: ISO from ClinVar PMID:28492532 | susceptibility, ISO PMID:15090652
- Gm25547: ISO from ClinVar PMID:25741868
- Impdh1: ISO PMID:11875049; ISO from CTD PMID:11875050; ISO PMID:11875050; 3 more
- Pde6a: IAGP from MouseDO; ISO from ClinVar PMID:10393062; ISO from CTD PMID:21039428; 2 more
- Prpf3: ISO from ClinVar PMID:11773002; ISO PMID:11773002
- Best1 (bestrophin 1): ISO from ClinVar PMID:10453731; ISO from ClinVar PMID:10798642; ISO PMID:23701314; 1 more
- Adam9: ISO from ClinVar PMID:26261414
- Rp9: ISO from ClinVar PMID:12032732
- Ttpa: ISO from CTD PMID:10896705
- Kiz: ISO from ClinVar PMID:24680887
- Rpgrip1: ISO from ClinVar PMID:11528500; ISO PMID:12920076; ISO from CTD PMID:16272259
- Fscn2: ISO PMID:11527955
- Bbs4: ISO from ClinVar PMID:25741868
- Vegfa: ISO PMID:18326689
- Gm23296: ISO from ClinVar PMID:25741868
- Rpe65: ISO from ClinVar PMID:10090910; ISO from ClinVar PMID:10766140; ISO from ClinVar PMID:11462243; 3 more | treatment, IMP PMID:20164818
- Gucy2e: ISO from ClinVar PMID:10951519; ISO from CTD PMID:16272259 | susceptibility, ISO PMID:11565546
- Cep290: ISO from ClinVar PMID:16199547
- Pde6b: IAGP from MouseDO; IAGP PMID:17267005; ISO from ClinVar PMID:10234513; 3 more
- Pten: onset, ISO PMID:22432009
- Ofd1: ISO PMID:22619378
- Rcbtb1: ISO from ClinVar PMID:27486781
- Prps1: ISO PMID:25491489
- Fgfr2: treatment, ISO PMID:11319911
- Cwc27: IAGP from MouseDO; ISO from ClinVar PMID:17576681
- Nr2e3: ISO from ClinVar PMID:10655056; ISO PMID:23701314
- Ripk3: IMP PMID:22908283
- Scaper: ISO from ClinVar PMID:25741868
- Capn5: ISO from ClinVar PMID:28492532
- Pank2 (pantothenate kinase 2): ISO from ClinVar PMID:25741868
- Snrnp200: ISO from ClinVar PMID:16612614; ISO from ClinVar PMID:17576681; ISO PMID:19710410; 1 more
- Cnga1: ISO from ClinVar; ISO from ClinVar PMID:12362048; ISO PMID:23701314; 2 more
- Samd11: ISO from ClinVar PMID:25741868
- Bcan: severity, ISO PMID:29150673
- Idh3a: ISO from ClinVar PMID:25741868
- Mfrp: ISO PMID:22605927

Genes annotated directly: IAGP from MouseDO (4):
Agtpbp1, Slc6a6, Ccdc66, Cep250

Genes annotated directly: ISO from ClinVar (9):
Polr3b, Hivep2, Poc5, Myo6, Vsx2, Large1, D630045J12Rik, Col18a1, Guca1a

Further genes annotated to more specific terms (67):
- Poc1b (POC1 centriolar protein B)
- Slc4a7 (solute carrier family 4, sodium bicarbonate cotransporter, member 7)
- Dram2 (DNA-damage regulated autophagy modulator 2)
- Prcd (photoreceptor disc component)
- Ctla4 (cytotoxic T-lymphocyte-associated protein 4)
- Amh (anti-Mullerian hormone)
- C1qtnf5 (C1q and tumor necrosis factor related protein 5)
- Kif3b (kinesin family member 3B)
- Vwa8 (von Willebrand factor A domain containing 8)
- Dgkq (diacylglycerol kinase, theta)
- Clcn3 (chloride channel, voltage-sensitive 3)
- Cib2 (calcium and integrin binding family member 2)
- Lman1 (lectin, mannose-binding, 1)
- Psap (prosaposin)
- Iqcb1 (IQ calmodulin-binding motif containing 1)
- Ift43 (intraflagellar transport 43)
- Tbc1d32 (TBC1 domain family, member 32)
- mt-Th (tRNA histidine, mitochondrial)
- Ppargc1a (peroxisome proliferative activated receptor, gamma, coactivator 1 alpha)
- Ahr (aryl-hydrocarbon receptor)
- Kcnv2 (potassium channel, subfamily V, member 2)
- Espn (espin)
- Whrn (whirlin)
- Pdzd7 (PDZ domain containing 7)
- Cnksr1 (connector enhancer of kinase suppressor of Ras 1)
- Col4a4 (collagen, type IV, alpha 4)
- Ccdc40 (coiled-coil domain containing 40)
- Tango2 (transport and golgi organization 2)
- Cc2d2a (coiled-coil and C2 domain containing 2A)
- Hkdc1 (hexokinase domain containing 1)
- Hdac6 (histone deacetylase 6)
- Arsg (arylsulfatase G)
- Arhgef18 (Rho/Rac guanine nucleotide exchange factor 18)
- Pomgnt1 (protein O-linked mannose beta 1,2-N-acetylglucosaminyltransferase)
- Rpgrip1l (Rpgrip1-like)
- Hars1 (histidyl-tRNA synthetase 1)
- Exosc2 (exosome component 2)
- Clcc1 (chloride channel CLIC-like 1)
- Pigt (phosphatidylinositol glycan anchor biosynthesis, class T)
- Flvcr2 (feline leukemia virus subgroup C cellular receptor 2)
- Abhd12 (abhydrolase domain containing 12)
- Slc7a14 (solute carrier family 7 (cationic amino acid transporter, y+ system), member 14)
- Trnt1 (tRNA nucleotidyl transferase, CCA-adding, 1)
- Med12 (mediator complex subunit 12)
- Tfam (transcription factor A, mitochondrial)
- Tmem216 (transmembrane protein 216)
- Gm24407 (predicted gene, 24407)
- Gm17455 (predicted gene, 17455)
- Atp6v1b1 (ATPase, H+ transporting, lysosomal V1 subunit B1)
- Klc4 (kinesin light chain 4)
- Zfhx4 (zinc finger homeodomain 4)
- Kcnh2 (potassium voltage-gated channel, subfamily H (eag-related), member 2)
- Il1b (interleukin 1 beta)
- Idh3g (isocitrate dehydrogenase 3 (NAD+), gamma)
- Slc34a3 (solute carrier family 34 (sodium phosphate), member 3)
- Pde6c (phosphodiesterase 6C, cGMP specific, cone, alpha prime)
- mt-Atp6 (ATP synthase 6, mitochondrial)
- Ryr1 (ryanodine receptor 1, skeletal muscle)
- Il1a (interleukin 1 alpha)
- Nek2 (NIMA (never in mitosis gene a)-related expressed kinase 2)
- Pbx3 (pre B cell leukemia homeobox 3)
- Pnpla6 (patatin-like phospholipase domain containing 6)
- Pcyt1a (phosphate cytidylyltransferase 1, choline, alpha isoform)
- Tmem67 (transmembrane protein 67)
- Otoa (otoancorin)
- Saxo6 (stabilizer of axonemal microtubules 6)
- Prpf4 (pre-mRNA processing factor 4)

Disease: retinitis pigmentosa
A retinal degeneration characterized by the gradual deterioration of the photoreceptors or the retinal pigment epithelium of the retina leading to progressive sight loss.
Identifier: DOID:10584
Synonyms: pericentral pigmentary retinopathy; pigmentary retinopathies; pigmentary retinopathy; RP; tapetoretinal degeneration; tapetoretinal degenerations
Parent terms: is a retinal degeneration; is a fundus dystrophy; is a Hereditary Eye Diseases
Child terms with annotated genes: Usher syndrome (32); Alstrom syndrome (4); retinitis pigmentosa 102 (1); retinitis pigmentosa 103 (1); retinitis pigmentosa 104 (1); retinitis pigmentosa 105 (1); retinitis pigmentosa 106 (1); retinitis pigmentosa 107 (1); retinitis pigmentosa 108 (1); isolated microphthalmia 5 (2); retinitis pigmentosa 76 (1); retinitis pigmentosa 96 (1); retinitis pigmentosa 93 (1); retinitis pigmentosa 91 (3); retinitis pigmentosa 92 (1); retinitis pigmentosa 79 (1); retinitis pigmentosa 98 (1); retinitis pigmentosa 97 (1); retinitis pigmentosa 80 (1); retinitis pigmentosa 78 (1); retinitis pigmentosa 99 (1); retinopathy-sensory neuropathy syndrome (2); Senior-Loken syndrome 4 (1); retinitis pigmentosa 100 (1); retinitis pigmentosa 101 (1); early-childhood-onset neurodegeneration with retinitis pigmentosa, sensorineural hearing loss, and demyelinating peripheral neuropathy (1); multiple congenital anomalies-hypotonia-seizures syndrome 3 (1); PHARC syndrome (1); retinitis pigmentosa 81 (1); cone-rod dystrophy 14 (2); retinitis pigmentosa 77 (1); retinal cone dystrophy 4 (1); short stature, hearing loss, retinitis pigmentosa, and distinctive facies (1); short-rib thoracic dysplasia 9 with or without polydactyly (2); Leber congenital amaurosis 14 (2); Leber congenital amaurosis 3 (1); retinitis pigmentosa 59 (2); retinitis pigmentosa 20 (1); retinitis pigmentosa 19 (1); retinitis pigmentosa 32 (1); retinitis pigmentosa 18 (1); retinitis pigmentosa 35 (1); retinitis pigmentosa 12 (1); retinitis pigmentosa 67 (1); retinitis pigmentosa 39 (1); retinitis pigmentosa 75 (1); retinitis pigmentosa 58 (1); retinitis pigmentosa 71 (1); retinitis pigmentosa 54 (1); retinitis pigmentosa 28 (1); retinitis pigmentosa 33 (1); retinitis pigmentosa 38 (1); retinitis pigmentosa 26 (1); retinitis pigmentosa 47 (1); retinitis pigmentosa 55 (1); retinitis pigmentosa 56 (1); retinitis pigmentosa 4 (1); retinitis pigmentosa 61 (1); retinitis pigmentosa 68 (1); retinitis pigmentosa 40 (14)
